Lung_Tahir10_8genes_C
Homo sapiens, GeneSigDB

Table 3. Method 2 (DLDA: diagonal linear discriminant analysis) analysis of leukemia/lymphoma predictor genes

Tissue: Lung
Study organism: Human
Platform: affy_U133A_2
Source paper: PMID 20179162, Table3c1

Genes (6):
BBC3, BCL2, BCL2L1, BCL2L2, BID, MCL1
